Organism: Homo sapiens
Source: Enrichr library Rare Diseases AutoRIF Gene Lists
Set type: genes associated with a disease
Resource: https://amp.pharm.mssm.edu/geneshot/

Genes (29):
PDGFRB, SUSD2, CAPS, VIP, PRKDC, CD44, LAT, CCN2, HP, IGF1, MKI67, LBR, OLAH, REN, CXCL12, AMH, VIT, PIP, MSC, SRI, GAN, PCNA, CD34, KIT, POLE,
THBS1, TP63, PROM1, CXCR4

Set: Asherman's syndrome
